Regulon: RVE1 binding targets (part 2 of 3)
Species: Arabidopsis thaliana
Database: Plant Cistrome DAP-seq (O'Malley et al. 2016)
Family: MYBrelated
Product: Homeodomain-like superfamily protein
GEO sample: GSM1925529
Assay: DAP-seq on native, methylated leaf genomic DNA
Peaks: 26136
Target rule: peak summit from 1,000 bp upstream to 200 bp downstream of the gene start

Genes with a peak near their start, continued:
AT1G76350, HR3, AT1G75460, AT5G11660, ACO2, AT1G24440, AT2G33280, AT1G42525, UBC3, CYP96A8, RIP1, PP2-B15, AT4G14305, AT4G10360, AT1G31500, AT5G40720, AT5G16700, AT1G48070, PAP13, XT2, CYP81D5, AT2G35382, AT1G30016, CYP706A7, AT2G21430,
AT1G43610, AT3G27930, AT4G13130, AT2G21195, AT2G39860, AT2G32970, SPR1, AT1G63480, AT1G69130, PIN6, AT4G28703, AT4G33920, AT3G18020, AT2G01240, CYP89A9, GS1, PUM12, AT1G76510, AT2G14045, AT4G23610, AT2G05330, SNRNP-G, AT5G17000, AT5G62720, UAP56b,
LCB2, AT3G58570, ALPHA DOX2, AT5G56890, AT5G44090, AT3G28490, AT5G02021, AT4G33820, AT4G39820, AT5G61445, PLA2-BETA, E12A11, AT2G25482, AT1G53060, AT1G33760, AT2G04370, AT1G50980, AT1G18160, AT1G49900, RAD23C, AT1G18735, AT5G48595, LSU3, BRU6, DREB2A,
AT1G48490, AT4G01575, AT4G24130, PAL1, AT1G34041, AT5G06660, AT2G01630, AT1G21660, AT2G20740, AT3G45245, AT3G15630, PRS, AT5G59390, AT1G17080, AT1G15640, AT5G47350, AT2G46995, GSR 1, MAKR3, APE2, AT1G66830, MYB88, CEV1, AT2G37990, RR24,
RR22, AT4G37432, AT5G28052, AT4G28815, AT3G55410, PHS1, AT5G41130, MEE11, WPP3, SERK1, AT3G55795, RTFL16, AT5G25790, CIPK12, AT5G04160, AT1G68430, AT5G12980, TTL, CHX15, CIA2, AT3G05152, OTP82, AT3G17540, ADF1, AT5G14390,
AT1G04650, RHA2B, AT4G13550, AT1G50950, AT3G58060, AT5G42410, AT5G27390, RBX1, AT3G52302, AT5G27970, AT3G23570, ST2B, AT4G22820, AT4G10910, AT5G44390, AT5G48730, BAG4, CYP96A4, AT3G51250, AT5G50010, ROH1, NAKR2, AT1G04480, AT1G17330, AT3G51265,
AT3G62940, AT3G20870, AT5G43440, RPN13, UBP22, AT2G42900, LCR6, PHT1;2, LCR26, DTX35, MYB72, AT4G11210, ENODL4, NPGR2, NRT1:2, ftsh4, AT3G58560, AT2G40745, D27, AT4G33945, MAP18, SAG13, AT3G03560, AT2G37420, TMT1,
MBD13, AT3G15450, RD19, AT1G71680, BETA-TIP, AT2G04360, DCP2, AT5G19025, AT2G33160, AT5G56850, AT1G55760, AT2G24830, HB18, AT1G68810, PTAC7, ATL43, AT2G38380, DREB2C, AT3G06770, AT5G39840, AT4G14230, AT5G09630, AGP16, TPST, BGAL11,
AT3G06590, AT4G25410, AT2G17590, AT5G11225, AT1G10720, AT3G52240, PPa2, AT1G70944, AT1G23170, AT4G22390, CPNIFS, ANNAT4, AT1G59550, AT5G06370, RBP47C, AT1G11990, PI4K GAMMA 7, SYP71, AT1G77880, AT4G25070, AT1G56385, ICR1, AT3G15930, AT4G03600, AT5G27690,
SULTR2;1, BLOS2, AT3G58540, AT1G35210, AT2G21520, AT1G04830, ABCG32, AT3G61840, AT2G04925, AT1G53380, AT1G14686, AT5G55340, UBQ1, PAD4, AT2G30032, VND7, AT2G44800, AT4G15680, AT4G18530, AT5G24650, AT2G13510, AT3G07460, AT5G15320, AT5G59350, AT2G04850,
MEE49, SHOT1, AT2G39920, AT1G16750, AT1G13160, AT5G28920, AT3G20530, LDOX, AT1G74870, AT3G11850, SUB1, AT1G65550, AT2G14692, AT3G49980, AT1G29357, MGP2, AT3G50900, AT5G14550, AT1G32225, C/VIF2, AT5G11930, AT3G09100, C/VIF1, NAC045, PLC1,
UK/UPRT1, TIC, LCR31, AT1G77220, AT4G38050, AT1G21400, PDF1.3, CYP94B3, XND1, GGP1, SEP3, AT2G31010, RCAR1, AT2G45126, PD1, AT5G55056, BLH4, AT3G10030, CIPK23, AT1G19170, AT1G20750, AT5G51490, CYCP4;3, ATSIK, AT1G28810,
AT5G18250, AT1G26790, ZIP1, GALS3, AT2G15260, AT4G27130, AT5G24200, AT1G62320, AGL94, MYB25, AT1G22700, CYCB1;4, DAD2, AT2G32130, AT5G49448, AT3G26561, AT2G34670, PORA, AT1G60320, BGAL12, AT5G44065, AT4G28930, SEP4, BIP1, AT5G07940,
AT1G33970, AT3G16180, GDPD2, SPL15, AT4G04077, AT4G22580, ENODL5, PLDEPSILON, AT2G32430, AT5G15240, HYR1, PMR6, ARO3, STE1, AT4G14200, AT3G45525, FLA8, AT4G33500, LRL2, LGT5, AT5G28010, TMT2, TOPP4, AT3G16895, AT5G25230,
AT3G05741, AT5G41430, AT5G08390, AT4G16960, AT5G01570, AT3G59923, AT3G25011, NAP12, TOM20-3, CYP71B25, MIR414, ML4, AT1G19396, AT1G52618, AT2G03930, AT2G29880, SCRL20, KINESIN-12B, AT3G31068, GSTU11, AT1G36730, AT4G08345, DIN10, AT1G53110, AT5G38195,
AT1G33270, AT3G45090, ISU1, AT5G01365, BST1, NET1B, AT5G58495, SPS1F, AT2G01913, PNC2, AT3G50120, AT4G40040, AT2G41330, PROT2, PPCK2, AT1G29010, SHN2, ZDS, FMO, AT1G03760, AT1G07700, AT1G54217, AT3G11402, LHCB4.3, eEF-1Bb1,
PEX11D, AT4G24480, ERF5, AT5G36240, AT5G17340, AT5G25310, CAT8, CB5-D, RR13, CHUP1, RLP9, AT1G29290, AT3G02840, CIPK20, AT1G23600, UBC8, GA3OX3, AT5G14770, DIS2, AT4G16180, PHL1, AT3G56810, UBA 2, AT1G65200, DOF2.4,
AT5G47435, MIR395c, TEX1, AT4G12617, BGLU22, AT2G28671, AT3G10200, CCS52A2, AT2G04865, AT1G54640, UBC27, AT1G21150, AT1G35340, PMAT1, AT5G62240, LCR29, SRF4, AT1G07100, AT5G14495, FLA10, AT2G16890, OPT2, LBD16, THIC, CAM4,
AT2G43440, TAS1B, AT1G71000, RPM1, TUB4, DET1, AT4G08028, AT2G23790, VAMP721, AT2G35260, AT4G33560, AT1G52191, AT5G56190, INVH, AT2G40910, AT1G20490, AT2G36950, AT1G80780, AT4G27900, AT3G57400, AT3G04360, LYM1, AT1G32763, AT3G18815, RFL1,
AT1G68700, AT1G07705, APR3, AT4G04690, SCPL45, CYP76C1, arpc2b, SUVR2, PLDGAMMA2, AT3G51090, TPL, AT1G77600, PSD, AT4G30800, PAP11, LCR46, AT2G24410, AT1G51900, EMB2786, LAG1, AT2G06020, HCF101, AT2G03640, KAT2, AT4G26670,
AT1G28000, AT5G28560, AT4G19730, HSBP, BBX15, GA2OX6, ENODL9, DD18, KAS III, AT5G05120, SPO11-2, MIR833a, AT5G66390, AT5G37710, CPK21, TPPF, AT3G54750, MSL2, AT4G10230, XIP1, SPDS2, AT1G34280, BGAL16, AT1G53100, LCR47,
RLP42, RKD3, GRF9, AT2G38370, AT3G47550, AT4G36790, FRO1, AT5G01430, BUB3.2, Fes1B, AT3G45620, AT3G15740, BGLU34, AT5G02180, AT3G46700, AAC1, AT1G05150, AT5G28550, AT1G50660, AT3G14030, AT3G03240, GUT2, AT4G36000, AT1G44835, AT4G02200,
SIRANBP, ENODL18, STS, AT2G22955, AT1G65483, AT5G64400, AT2G34890, AT5G46877, AT3G04545, COPT3, AT4G24320, AT2G27200, ATOZI1, AT1G14260, AT3G09975, AT2G18245, MIR777, ORP3C, CDC27a, ESL1, AT5G25000, AT3G10770, CYP78A7, CIPK16, AT3G15440,
AT5G11580, AT2G05410, AT1G70780, AT5G17840, AT1G67050, AT1G27220, SBE2.2, AT2G25605, AT5G59450, AT4G12500, PSAE-1, DPBF2, AT1G26762, AT5G19172, PDE337, AT4G31760, CYP705A2, AT5G55410, AT1G48560, AT3G49115, TIP5;1, AT5G60580, RLP4, AT1G78230, ATG18B,
RNR2A, AT5G56325, AT1G78500, AT1G07650, AT2G17723, AT1G61065, SWI1, ABCE3, FRD3, UMAMIT40, NMD3, AT4G12790, SCRL4, AT1G21080, AT2G04280, AT4G02860, AT5G41060, SHB1, TRZ3, FAS2, AT3G30840, AT5G45690, AT5G37860, VAG2, AT1G13940,
ATR, AT1G19530, AT3G23060, CRY1, AT2G01640, AT1G23140, EDM2, XYLT, CIPK21, LETM1, AT4G23030, AT3G07510, AT3G51450, NIA2, AT4G08035, TTN1, AT3G09405, AT4G21250, AT2G40560, CYP86A1, AT3G60380, AT1G76955, AT2G34910, YUC8, AT4G11810,
AT1G53400, NAC047, AT4G32790, AT4G10680, AT5G38840, CLA1, AT2G40620, AT1G70020, AT3G13140, AT4G15075, BGL2, AT5G08630, AT1G14455, IAA2, AT5G65687, AT5G06740, MAP65-1, AT1G22030, CYP71A25, FKBP13, TUB2, AT4G37190, AT1G61490, IPT5, HDA9,
PYL12, YUC1, C4H, AT2G35250, AT4G22090, AT1G69510, YSL5, AT1G69818, AT5G63620, AT2G27775, AT4G18660, CSY5, BI1, AT5G18040, AT5G51030, AT2G31390, AT4G23510, UBQ11, AT5G61605, PRT1, PLL5, AT1G16515, RS31a, AT2G43860, LBD13,
AT2G23910, PRR9, MIR850, AT5G01800, AT3G20930, AT1G17010, AT2G39300, EHD2, PERK6, AT5G53240, AT3G55677, AT1G47578, AT1G67850, MIR157b, AT3G11690, AT4G22785, CYP705A33, AT3G26910, AT3G24690, FAB1A, AT4G13010, NF-YA6, BIO2, AT1G32020, GLN1;4,
AT3G58110, AT3G15480, AT5G07770, AT3G10180, AT2G39980, KCS6, AT5G52330, RALFL32, AT5G22040, AT3G47295, AT1G12845, AT4G05230, DD46, AT3G16680, DEX1, AT1G67590, AXR1, STT3B, AT5G07630, AT5G44220, PLPB, AT1G26795, AT2G35345, AT4G17850, MES7,
HHP4, MYB105, AT3G45243, PUP6, SVR7, AT4G17670, AT3G11500, AT3G01300, AT5G07490, AT3G21970, AT5G23035, CRK8, AT3G04480, AT5G14140, EMB2773, AT3G26590, AT1G79529, UPP, AT5G51680, GPAT8, AT3G08840, AT4G08151, KCO6, AT3G05936, AT3G17152,
PP2-A4, AT5G09720, AT4G26910, AT3G49307, SCRL25, AT4G28140, AT1G01073, ACD32.1, AT3G50210, MYA2, AT5G08750, PRORP2, ATG18H, FKD1, AT1G68500, AT1G06100, AT2G17710, AT5G46130, AT2G28870, AGL43, ROC5, WRKY42, PHF1, AT1G52780, AT1G19690,
AT3G04900, AT3G27090, AT1G02330, LOH2, AT5G26622, AT4G39404, AT1G66260, HB32, AT5G02420, AT2G15270, VLN4, AT3G28710, FAB1D, RHL2, XPO1A, AAT1, AT1G62210, AT3G50130, AT3G29075, DCL4, AT3G60805, AT4G09500, AT2G38630, AT2G43210, AT5G63500,
AT1G65810, AT4G32290, AT3G24080, AT5G56610, AT4G03580, AT5G24316, MYB51, RMR1, AT4G14251, CDKB1;2, AT1G76250, AT-P4H-1, AT1G53710, CCB4, MT2B, NAC095, AT5G44500, AT3G48346, AT2G22802, AT2G27500, AT5G06980, AT3G45410, CYP71B20, AT4G11655, AT4G02660,
AT3G60510, AT1G12190, AT1G02030, AT3G08630, AT1G77525, ER, PR1, AT2G28680, PTR3, CMPG2, CSLB03, GLTP1, AT3G01860, AT2G37890, PRMT11, NRT2.4, AT5G17090, AT5G30520, ORG4, AT3G27680, DFL2, AT1G44094, LSM1B, AT1G18871, AT2G47550,
AT5G15810, AT5G51105, CYP709B3, IQD31, AT5G48270, NdhU, NRPE7, AT4G35837, AT5G25440, CRK18, BG5, HB53, AT3G22345, MIR157a, AT3G58580, RUB1, AT3G04640, AT5G63940, CRF4, AT5G51830, AtSPO22, AT5G27860, AT3G12340, A/N-InvC, AT1G53265,
PSK3, AT1G28630, GF14 PHI, ALDH6B2, LACS1, AT1G58122, BIP3, AT2G22821, ATM, AT4G05170, AT3G21650, AT2G41190, AT5G06970, AT1G12030, AT2G17880, CYP94D2, AT2G33620, AT1G49840, AT5G53588, CSP3, AT5G41800, HA2, CYP705A32, AT5G57567, AT5G62340,
MDAR4, AT1G71450, EXO70E1, AT2G20780, AT3G53250, AT4G05460, AT5G09760, AT1G08890, AT3G57490, SCRL14, AT4G12840, AT2G03000, AT2G45685, ATM1, AT5G40275, AT3G09020, SEC5A, AT4G16045, MHX, AT5G16680, AT1G09640, MIR867, AT1G10790, AT4G21870, AT5G61920,
AT5G08180, ABCG2, AT5G64910, AT3G18950, AT4G16880, ATP-PRT2, AT2G23067, AT2G43850, AT5G48420, PYRB, MIR780, AT1G76360, SDG4, AT4G29103, AT1G61300, AT1G09245, AT3G48140, AT1G29640, AT5G38960, AT3G23955, AT1G69650, CYP704A2, AT4G26920, GPX6, AT1G61100,
UCN, ACO1, AT5G66430, AT1G31490, GLIP5, AT2G03320, CYP724A1, AT3G27329, GUS2, CBL1, AT1G43010, AT3G13580, AT4G03292, AT1G71810, AT3G11460, AT3G62500, MFP2, AT4G27050, AT5G65910, ILL5, AT3G59170, AT2G29970, AT1G69360, AT5G53030, ALY1,
UGT73C1, PP2-B1, AT5G17190, ABI5, AT4G31270, AT5G59700, EB1C, AT1G48010, AT5G41940, AT1G14450, AT3G49510, ABCB12, AT3G08780, RALFL8, AT1G45163, AT5G12960, AT4G16442, AT2G25070, AT2G44925, AT2G41170, STM, SBT5.4, AT3G05220, AT3G62070, FZR3,
AT1G76170, AT1G47740, AT3G49490, AT5G35870, AT4G15640, AT4G05060, AT1G04625, AT4G11560, LTP2, PDF2.1, AT3G19400, DER2.2, AT5G43822, PDR2, PnsB1, AT5G60150, AT5G25410, AT2G31040, AT3G46630, AT3G20590, AT1G24140, AT1G73020, AT4G28460, APL2, AT3G19740,
GTG1, AT2G24240, AT1G31990, AT3G55020, AT2G19410, MIR173, AT2G12400, AT3G51120, AT1G55000, DGR2, MYB62, AT1G50790, HVA22E, AT4G24070, AT4G27610, AT1G31670, AT3G45910, YUC4, PARC6, PDC2, AT1G07050, AT4G31250, PHT1;8, AT5G65274, RMA1,
GR-RBP2, CYP81F3, AT5G39581, MSRB7, AT3G21810, ALDH10A9, AT1G07300, AT4G01330, AT1G27530, MMD1, AT2G02880, BON3, AT3G10120, AT1G28740, AT1G47485, AT5G22200, BBX31, AT5G44830, LCR38, HDG11, AT2G01680, NIH, AT2G03460, WRKY61, AT1G29670,
AT4G31895, AT3G10585, AT5G55055, AT3G19035, UPF3, CYP83B1, RPL15, AT3G43950, AT3G60750, AT1G31510, AT3G61035, AT1G17145, VSR2, AT5G46970, SYP42, HB2, AT2G18810, AT5G03480, SGS3, AT3G47010, AT5G40340, DRP4C, AT2G29790, AT5G51410, AT5G39110,
AT5G51795, OFP9, RPS11-BETA, CRY2, AT1G50160, AT4G18230, AT4G18520, CIPK4, AT3G53365, AT2G34290, NET4A, AT1G45242, AT1G29380, AT4G34920, AT5G52010, CDKE;1, AT1G23040, MYB41, AT5G19720, AT1G22100, EMB1135, LCR19, MCM5, AT3G11505, AT5G54870,
AT1G34220, AT1G62290, NP1, AT4G37180, AT5G32440, AT4G01240, AT5G04267, AT2G25185, AT1G68920, AT3G08620, AT1G77855, AT5G23380, AT1G59835, AT4G09070, AT3G44610, BRG2, AT1G44608, AP2, AT3G13370, AT3G03170, AT5G19250, CSTF77, AT3G25120, UMAMIT25, MYB2,
BGLU9, AT5G08460, LOX3, AT3G05932, AT5G51950, AT3G45920, AT3G04732, AT1G53282, CPK23, AT5G27820, ARF4, AT3G19620, AT5G02000, AT5G40470, AT1G20065, AT3G25716, AT1G05577, AT5G59670, AT4G11355, AT1G29080, TGA7, AT3G23950, AT4G02733, SCAB1, DRIP2,
SEC6, AT1G26720, AT5G40970, HDG12, AT5G10780, LCR53, RECQ4A, AT1G26130, AT3G24100, ACX1, HB-7, BET9, SS2, HAM1, AT1G57590, SARD1, MYB93, AT5G09940, AT4G09130, EXO70A2, AT3G43500, UMAMIT29, AT1G21010, AT1G22767, TPX1,
AT1G72110, AT1G33710, AT4G35655, AT3G09490, AT5G03180, AT1G20530, AT3G28120, AT1G03370, RLP5, NAGS2, AT1G08315, AT5G20045, AT5G41320, MTK, AT3G54040, PAH2, PIRL9, AT2G37370, AT3G06450, AT5G20700, AT1G32030, AT2G22880, AT5G56670, TLP11, BLH5,
AT2G38390, AT4G14270, AT1G20550, AT5G19830, GEX1, AT5G57060, AT5G37150, AT5G03400, AT1G70180, AT4G36840, GRF5, AT1G09220, AT3G22540, bZIP44, AT3G15578, AT5G59190, AT1G03020, AT5G41675, AT5G01660, AT5G25400, ERF1, SNRK2.10, TET9, AT1G19620, emb1967,
PAB8, EXPA5, MEE22, AT4G09090, AT5G38386, CDC20.3, AT2G40630, AT1G09170, SIB1, RHD3, AT5G54990, AT2G40130, AT5G13140, AT4G21366, AT2G16880, AT1G59833, AT1G31319, APRR2, AT3G43431, AT2G19000, AT4G28450, AT3G02065, AT4G02830, UGT85A5, AT3G11830,
AT3G45275, AT1G14330, AT3G45673, AT1G31772, AT4G10160, BEL1, AT5G58595, AT3G21140, ICS2, AOP3, ATG8D, AT3G51057, AT3G23860, AT3G12470, AT5G18220, AT3G17710, AT5G18460, ACBP6, EMB2775, AT5G54360, AT5G54700, NHL1, AT4G08263, TAG1, AT4G00895,
UPS5, SPL3, AT2G33490, AT5G02650, AT3G48950, PWD, AT4G16695, AT2G09970, AT5G16810, CJD1, AT1G54890, AT4G08400, HVT1, WDR55, AT5G56480, AT4G29600, AT4G14810, AT2G32520, MKS1, IPT3, AMS, AT2G34030, AT5G28400, AT3G03940, AT1G52720,
LCR59, AT5G51570, AT4G32285, AT5G40530, AT3G21680, PEX11A, DAZ3, RIN3, AT1G47317, CYP735A2, TOC159, GH9C2, NRPB4, AT1G19410, AT1G05550, AT4G22592, ALP, AT3G46666, CAX5, AT1G48950, AT3G25680, AT3G53075, AT3G25750, AT1G23052, AT5G12450,
HMG1, AT4G14815, AT1G58590, IGMT2, AT5G13560, AT2G41060, AT1G28306, RPS2, AT4G02610, MPK1, AT1G80440, AT1G10747, BBX28, AT2G22807, AT4G30680, AT1G11360, AT3G13030, AT3G31430, NHL3, AT1G47830, AT3G08910, AT1G16860, G3Pp1, AT1G51240, RHA1A,
AT3G29797, AT4G32990, AT3G50140, NCED2, GLIP1, NLA, AT5G62130, AT1G66620, CP31B, AT3G06145, AT2G47350, AT1G54095, AGO7, GLP4, HIRA, AT5G54520, AT2G30300, AT2G18180, AT2G40113, AT1G34570, AT4G29250, AT3G50123, AT3G58660, AT3G12930, AT2G32190,
LCR43, AT1G05990, AT1G05835, APC6, LBA1, ATSPS4F, ATHB13, TPPC, TRANS11, SKS1, BHLH100, AT1G33260, AT4G36180, AT2G23900, PMEAMT, AT1G49330, PUX2, NAC053, AT1G45229, AT2G36916, AT3G19320, AT2G17525, AT5G64850, AT5G13590, AT3G50840,
WRKY71, AT5G07800, AT2G04790, AT2G21930, AT5G40155, LBD20, GCT, AT2G22942, AT4G32000, BCA4, AT4G35110, AT5G50170, AT1G47680, AT2G25770, AZG1, WAKL10, AT4G23500, AT1G71910, AT5G38270, OTP84, AT3G57470, XIH, AT2G40240, AT3G05990, AT5G57130,
WRKY34, CRK37, AT3G13410, AT5G48240, AT4G36580, NAC085, AT5G48320, GC1, MIR172b, NADP-ME3, KOR2, CRK26, AT1G11320, BGAL4, FLA5, LQY1, CRK16, AT2G38000, AT4G35610, AT5G25590, AT3G19360, AT5G22700, PUP18, AT5G49180, AT3G24420,
AT3G21945, AT4G09420, AT4G37710, NIP1;2, AT1G19160, PIS2, BOA, AT5G14970, PHT4;3, AT3G01160, ATPD, FRO5, CAO, AT3G60850, AT5G47300, AT3G14170, AT5G61400, PUP7, AT1G27240, FAD6, AT5G19800, DCP5-L, AT5G51610, AT3G22750, CHL,
AT2G24470, BR6OX1, WRKY59, AT3G12410, AT4G24030, AT2G48075, AT5G22860, AT4G39470, AT1G26620, 4CL8, AT3G02080, RIP5, AT1G31335, AT2G20030, AT1G29580, AT3G54760, AIB, AT2G39710, UXS6, WAK5, AT2G38420, AT4G10500, AT1G65352, AT1G54775, AT2G25330,
AT5G17460, AT3G21351, AT2G16881, APRL4, AT2G29360, AGL54, AT3G19200, AT4G34550, PS2, VFB2, AT5G43403, AT2G33190, CYCJ18, AT2G35155, AT5G09620, AT4G36770, MYB99, AT2G40980, CYCD3;3, AT3G25810, AT3G25060, PID2, AT2G40360, AT5G44680, FLA7,
AT4G10520, AT4G15630, emb1187, AT5G27606, NAC046, ACR7, PUM25, CRK2, GLL22, AT5G26262, AT2G46572, AT3G07270, COR413-PM1, AT4G11750, AT2G46580, AT5G57010, GH3.17, ALDH2C4, AT2G32200, AT3G14760, AT3G58330, AT2G24860, AT1G05136, AT2G04034, PR4,
AT2G47890, AT4G09587, ORP2B, AT5G38005, AT5G14730, CBP20, AT1G15810, MGP1, AT5G61280, AT1G60830, GAE6, TET4, AT5G20180, AT5G47360, ERF38, AT1G28860, AT2G14110, AT3G47210, AT4G17210, AT5G43680, AT4G10210, AT3G01270, DHS2, AT5G09510, AT2G47970,
XTH4, TIP1, AT2G18070, CPK30, TRB1, AT1G24570, AT4G30880, AT2G46540, AT4G39720, OTP51, AT3G01960, MYB115, AT1G22430, GRP2, AT5G08230, AT2G17000, SGT, AT5G49610, AT4G18870, AT3G47020, GRP20, AT3G46170, MLS, AT3G19274, SBPASE,
AT3G18773, AT1G21550, AT1G61165, SAP5, AT5G48750, PIN4, AT3G13590, AT4G32370, LINC2, AT1G18850, UBC2, AT1G34320, AGL91, RTFL17, AT5G64250, SFP1, AT3G18720, AT5G44973, AKR4C8, AGL18, AT1G26370, AT1G59885, AT2G07020, AT1G73390, VAB3,
AT5G05220, MYB12, AT5G35540, PGL5, AT3G27770, AT1G45207, AT3G26880, AT5G59020, CYCD4;2, AT1G19990, AT4G17360, AT2G04045, AT2G02590, AT1G67455, MEE56, AT5G12010, AT5G42840, AT1G66173, AT1G42980, BGLU28, GH3.4, OZS1, AT5G53960, AT5G48590, CLE16,
AT3G50050, LYC, AT5G03204, AT2G12405, AT1G48540, PRA1.A3, WRKY67, BGLU40, LCR84, CHR23, J11, AT1G20790, AT4G15765, ASP3, SRS5, AT1G50410, AT5G51080, AT5G03330, DG1, AT4G33710, PHB7, PPCK1, NAC071, PRF1, PRR1,
AT5G53140, AT2G27710, ADT4, RING1A, AT3G59620, AT3G43340, AT1G69250, AT1G19370, AT4G10620, AT1G21864, AK-HSDH II, MENG, PUM24, AT3G12430, SCRL9, WRI1, AT5G56260, AT5G61910, AT4G22217, BCAT-1, FQR1, AT5G57040, TDR1, RHA1B, KASI,
AT3G55650, TLP9, AT2G41450, AT3G59240, AT1G17545, AT5G54370, AGL80, AT3G05260, NAC019, AT5G50350, YSL7, AT4G34415, PGSIP5, AT5G44710, SCRL7, AT1G61105, LAC6, AT3G20800, WRKY68, AT2G20920, NHL25, RPA32B, AT1G52615, AT5G25500, AT4G25433,
AT5G23100, AT5G64870, AT3G56050, CRF2, RALFL25, AT1G21070, PIN8, AT5G24880, HSF4, EMB1687, AT2G41705, AT1G48180, AT1G11160, BETA-OHASE 1, AT3G17920, AT1G03700, UBC17, TPPB, AT3G12640, MYB24, LUL1, CYP89A6, AT2G43870, AT1G14460, SCPL51,
P5CS1, delta-ADR, AT1G56030, CFIM-25, PMT1, AT5G52730, NRT1.7, AT1G34580, GSTF12, AT1G02300, AT3G50764, AT2G10970, AT3G13610, AT2G26100, GAE5, AT3G27910, AT3G45730, AT1G05370, DAYSLEEPER, AT3G44100, AT3G23970, AT1G06170, AT4G06534, AT2G40815, OFP10,
KCO1, AT1G62880, AT1G48530, CYP86C4, SS1, AT4G16563, AT5G43820, AT2G42710, AT5G39850, AT4G15700, RAB6A, AT1G35183, TCP2, AT3G43583, AT2G44578, INT1, AT5G40150, AT5G42825, AT1G07460, AT2G33550, CRK12, AT5G61620, VPS34, AT3G57640, AT2G36030,
AT4G34270, ATB' ALPHA, AT1G20875, AT4G28420, TPS11, ESE1, AT5G47340, DOT5, AT5G03580, AT5G21280, AT2G43670, PTB2, AT3G04840, AT3G18760, AT3G48640, AT2G25560, AT2G35384, AT4G19380, DAW1, AT1G44085, MSRB5, AT5G10630, AT4G18080, emb2746, AT1G50970,
AT1G54920, AT2G24550, AT5G59110, AT2G46787, GATA1, COBL2, AT1G45688, HVA22F, AT4G32080, AT1G21327, AT4G16080, LPPepsilon2, PSAD-1, AT2G44400, CYP705A22, AT2G38730, AT4G02630, DREB1A, AT3G45500, RCD1, NAC105, AT1G68568, AT4G29990, BSK2, ATB' DELTA,
ATSYTF, AT1G47610, DDL, emb2742, AT2G42760, GGH3, AT2G46420, AT3G20300, ABCA3, AT5G16380, PEP, AT3G17680, AT1G12990, AT2G32020, AT5G22920, AT1G61260, AT3G60300, AT5G26360, SAUR29, AT1G71480, AT1G04420, AT4G12290, AT4G16750, MSL9, CAB2,
NUC, AT1G77160, ARI7, TRE1, RGXT3, NAC025, ABCC2, AT3G47610, AT5G16567, AT1G33340, LCR3, AT1G20590, AT1G55650, SCPL19, AT2G16300, IDD16, AT3G03370, AT1G02540, AT1G17285, AT3G27270, AT5G27340, SAC3B, AT4G17713, AT5G47530, AT2G45180,
AT3G13240, AT3G33530, PnsL1, AT1G17960, AT2G24693, NIP4;1, AT4G15060, AT2G25200, AT3G23260, RST1, PLP8, GAD4, NRAMP1, AT5G13920, TTN7, AT1G26090, AT1G16858, SCRL17, AT3G47380, VGDH1, LCR45, CLC-F, STN1, AT5G52690, AT4G08270,
SCRL16, AT3G26922, AT1G72120, AT1G23450, AT1G23240, AT4G15061, AT5G24313, AT2G29670, UNE12, BBM, UGP3, SYP31, CHR34, Lhca5, AT5G24180, AT5G42660, AT5G57640, AT5G09850, PERK12, MES17, FAR6, GLU1, ST4A, UPL5, AT4G10810,
AT1G13607, AT4G14819, AT1G66020, AT5G39430, AT5G08520, PLAT2, CYP78A10, DIP2, AT3G25960, LDL2, AT5G44080, AT1G02575, NDC1, AT4G04190, AGC2-1, GDPD3, ddf2, CYP96A9, AT3G21450, NIK1, GolS4, AT5G03406, AT1G14890, AT3G16040, AGL83,
AT4G36945, AT1G51355, AT4G16680, AT5G09450, PLA2-ALPHA, AT1G62240, SYP23, AT2G30810, AT3G24150, AT4G08690, MINE1, NRT1.5, AT5G37910, AT2G29370, RR16, RAPTOR1, BRL3, AT1G80040, AT2G16900, AT3G58240, AT2G06090, UGT76D1, AT2G33960, AT3G54290, MIR159b,
STH, AT1G04770, AT3G05602, SCL21, ARSK1, CPK22, AT3G54070, AT3G57540, AT5G23850, AT3G56390, AT5G42223, MGT2, AT2G33400, IGPD, AT3G02290, SUMO2, LCR27, AT3G55540, PLT1, ILL6, AT2G20390, AT3G42570, NIA1, AT3G47910, CLC-C,
AT3G15490, AT2G28040, AT3G10974, AT4G39700, NF-YC11, AT4G19550, AT3G47530, AT1G20795, AT2G04750, GPAT6, PAO1, CAT3, AT2G37580, AT5G07030, GI, AT3G62510, AT2G41820, AT1G19394, PATL1, AT2G18969, AT4G36600, AT5G43740, MPPBETA, AT1G68330, AT1G01390,
RSH2, MMT, AT5G54970, AT3G62870, AT2G03110, AT2G35733, AT2G01023, AT4G16090, PP2-A2, AT3G01085, AT4G26020, AT1G64760, AT1G02080, GTR1, AT1G75560, AT5G26610, AT5G50880, AT1G09680, AT2G40860, AT5G47430, AT2G02515, MYBL2, CYCP4;1, AT1G44674, AT3G21770,
AT2G27830, AO1, AT1G67330, CYP79C1, ATG3, AT3G02930, AT1G26290, AT1G50060, AT3G01240, RR19, AT1G51810, UVH3, AT2G34840, CYP71A23, AT2G42330, AT4G18680, AT4G31480, AT4G17080, AT4G01760, AT5G42050, AT3G55870, AT5G46460, PYL7, AT5G63220, PRA1.H,
AT5G44562, AT3G66654, VFB1, AT5G38440, STO, AT5G28642, SHD, MAP70-2, AT1G66180, AT5G55460, TET11, CLE22, AT5G25820, AT2G29620, MUB2, CBL8, AT4G19180, PP2-B11, AT4G24975, AT1G30660, GSTU25, UGT78D3, AT1G10140, AT5G62730, AT4G39361,
AT1G78460, AT1G72790, DYL1, NAC094, SBE2.1, AT5G42470, AT1G50220, GSH1, NIT3, LCR1, AT1G58410, AT5G21130, COX10, AT2G40660, AT3G16060, AT3G07025, POR, AT1G28390, AT1G64020, AT4G18380, AT2G44798, CHX16, BSK5, GOX1, AT5G15190,
AT5G01030, AT5G08391, AT1G23510, AT4G13000, AT5G23160, AT4G14740, ZML1, AT4G05220, LOX5, AT3G04903, AT2G10450, AT5G38910, LAP1, AT4G10140, ECT6, AT4G19200, DHDPS2, RH36, AT4G08039, TMT3, AT5G26110, AT5G41730, SCPL49, AT5G18900, AT2G36730,
RING1B, MIR165a, AT4G34280, EMB2759, GLR3.4, UGT88A1, AT3G30730, AT3G60790, AT1G06210, AT2G18370, AT4G39760, CPK31, FHL, CKS1, FAC19, AT3G10530, CARB, AT3G61900, AT4G23110, AT4G22810, AT3G58960, AT5G37474, PRS3, AT1G64850, MYB59,
BR6OX2, AT4G27720, AT3G42150, AT5G41690, AT3G47680, MAPKKK20, LCR81, OSM34, AT3G42780, bZIP23, AT5G44450, AT4G02541, AT4G14260, AT4G25225, AT3G47980, AT4G33860, AT1G56380, PC1, AT5G41810, TMK1, VLN2, AT2G46120, MAP65-7, AT5G43920, AT5G49400,
GATL3, AT1G18810, FAR5, AT5G51180, BGLU14, SDG21, TPR1, GER1, MBD3, AT1G12800, AT4G21192, EMB1444, AT3G44330, GPX2, AT1G70640, AT5G35170, AT3G03030, GH9B6, AT1G17147, AT1G76480, UNE11, AT4G12220, AT1G68600, AT2G03310, GUN1,
AT5G56040, ACR12, AT4G03565, RCE1, PUP17, AT2G16005, AT4G04730, AT5G13600, AT1G74470, MUR3, AT3G21410, IDH1, QRT1, AT2G44140, DPE2, AT5G61390, CFM3A, SUMM2, ARR11, AGL48, AT4G25250, AT1G28140, AT3G29635, AT1G43900, AT4G23870,
MIR164b, ATDOF4.2, ABCI8, TTN5, AT5G45660, AT3G11415, AT1G66330, scpl31, AT5G46840, AT1G48220, TBL32, TPR5, AT1G49230, AT4G08310, AT2G35290, VHA-A1, AT5G11570, SNRK2.3, AT5G46873, AT5G15400, AT4G31640, AT2G32315, AT1G01471, AT1G68980, FIB4,
EMB2296, AT2G42040, GA2, AT5G65480, AT4G00390, AT1G34270, BGAL9, AT1G22890, bZIP68, AT1G75090, AT1G57760, XT1, ATC, TAF11, HDA2, AT5G53880, AT5G65305, AT4G25830, AT1G49460, MES10, AT1G63560, RHD2, AT5G50115, RNR1, AT3G15750,
AT5G52650, RRP41, PUB4, AT5G27530, UBP19, DOG1, NPQ6, QWRF8, AT3G03920, PHOT1, AT4G23860, AT1G35550, AT5G26680, AT1G01980, AT1G66460, AT3G43660, LOL2, RAP2.9, AT3G52440, ATPK7, SUVH5, AT2G29170, AT3G22230, AAR3, AT3G06970,
SOG1, HCAR, PIN3, AT1G47495, CRK13, THA1, AT5G63520, AT3G20450, NHD2, TBL41, SUVH2, AT4G29420, AGL21, MIM, MIF1, SOS3, AT5G12323, AT5G21105, AT4G10200, MIR169e, AT5G18720, PIN7, AT1G57770, FRO8, AT2G03580,
AT4G08691, MIR858a, AT3G03000, AT1G76720, AT5G51390, AT3G01430, AT3G42770, PCL1, AT1G53420, ASG8, AT5G17270, BPC4, AT4G00600, AT3G59940, AT1G28710, AGP20, AT1G17410, ATCHX8, PPD5, MYB98, AT1G13680, RTFL21, TOE3, AT2G12935, AT3G08920,
POLD4, AT1G28060, MEE55, AT4G03200, AT5G41450, AT4G19985, AT3G04950, CCD7, AT3G45740, AT2G22080, AT2G19146, EXO70F1, AT3G43722, CIPK25, SK1, AT1G68970, AT1G50450, SHV2, AT1G26450, VIM2, AT1G18130, AT3G42850, AT2G40350, AT5G15110, AT5G44565,
AT1G35410, AT2G28590, AT4G27560, AT4G29700, UGT85A7, AT3G49550, AT2G37670, XLG2, AT5G23665, AT4G37700, AT4G26225, KCS20, AT1G49580, MIOX5, AT5G22930, AT1G75880, GH9B12, AT3G47590, AT3G24210, ABCG42, AT4G04972, AILP1, AT5G10530, AGL105, YUC2,
FBP, AT3G13420, CHX17, AT2G15960, AGP30, AT5G06220, AT4G36860, AT4G31280, AT2G20270, AOP1, CRC, SMZ, AT1G35461, AT2G25870, EXPB4, AT1G51790, AT5G38940, MEE69, AT1G64320, bZIP1, AT5G41720, AT2G27229, AT3G16560, AT2G19320, AT2G33390,
AT1G61060, AT3G62550, AT1G15757, AT1G19900, ACD5, AT5G04020, AT4G01170, ATG2, CAS1, TAT7, AT2G33950, Tic20-II, PAB2, BOP2, AT4G23580, AT2G19980, AT4G36530, NSP5, AT4G17720, AT2G47090, AT5G41290, AT1G67300, AT2G19230, EDA30, AT1G14688,
FBH4, ARA-2, AT3G05050, AT4G11985, AT1G31550, WRKY53, MIR160c, AT5G39220, DIC3, AT3G52030, PUM14, MBD02, AT2G05350, AT3G10300, CYP89A5, AT2G26470, ZIP12, AT5G66580, AT5G50360, ASPG1, AT3G21490, MLO15, RHD4, BGLU24, AT4G10550,
AT1G76580, Plsp2A, AT5G57400, AT2G11522, AT1G29090, AT5G55970, AT5G63960, RK2, AT5G22460, NPH3, AT1G21830, AT5G08770, AT4G28780, AAP8, AT1G47380, AT2G09990, AT2G16490, CSI1, AT3G51350, AT4G08530, DET2, AT1G47400, AT4G13370, AT5G59385, AT5G52280,
AUF2, AT3G46890, CCoAOMT1, AT5G63690, KNAT3, AT1G32420, AT3G14320, MYB43, AT3G17580, AT5G16920, AT4G31290, AT1G46336, AT4G32295, AT3G09670, AT5G66535, LACS4, AT5G41300, MTO1, AT1G31530, SRO5, Hop3, AT1G14250, DND1, AT1G33900, AT5G53905,
AT4G32970, AT3G28990, AT1G01640, LEC2, AT5G37560, AT1G65720, PP2A-1, AT5G07040, AT5G62576, AT3G27331, AT4G11900, AT3G45040, AT5G23575, AT2G47120, GH9B9, AT1G60240, HTA7, AT3G45800, NRT1.8, CYP79B3, AT4G00695, GL22, RALFL2, AT5G52390, AT4G26385,
MIR398a, AT4G37690, AT1G16260, MYB74, FBA7, AT1G19400, AT4G32060, AT2G20595, AT3G19010, CSLC12, AT1G54520, AT4G01880, AT1G64710, ERMO2, AT3G09950, TLP4, ERA1, AT4G37220, BGAL14, RNEE/G, AT1G52342, RUXF, AT3G21338, AT1G48090, AT1G45244,
AT4G33940, AT3G22421, LRX1, RHA3A, AT3G22850, MYB112, FZR2, AT5G24155, AT1G10660, AST56, AT5G05880, SDP1, EXPA18, AT5G14540, QUA3, PCR11, DECOY, UAP56a, AT2G29180, CDKD1;3, AT1G27020, AT3G44261, CTF2B, ZAT6, AT1G21920,
scpl21, AT2G26440, AT1G63820, TET14, AT1G22000, AT3G23960, AT3G18580, AT3G01930, AT1G43665, GLN1.3, PFK6, AT5G35690, AT3G11590, AT3G04860, AT2G03490, AT2G40081, MNP, BCAT3, AT3G14452, AT1G23037, AT5G65660, AT5G02940, UBQ14, AT4G21260, VDAC1,
YSL1, AT5G66053, AT1G75180, AT1G76110, AT3G52605, AT5G16070, MBF1B, AT3G52710, VIP2, AT1G14940, AT3G24460, NRT2:1, PUP11, EMB1968, ZIP4, AT4G13180, AT1G63740, AT1G67510, AT5G53500, LON3, AT4G39630, AT3G43880, AT4G11190, SPP1, TT4,
PSBQ-2, AT1G28940, AlaAT1, AT2G36970, AT5G51650, AT3G42550, RAS1, QRT2, AT1G74929, AT4G23730, AT2G23530, PRA1.B3, VEL2, AT5G10800, AT5G37210, MYB45, AT2G19390, NRAMP6, AT5G49120, ZFP5, AT4G00170, AT1G33770, AT5G24370, AT5G28740, AT3G09550
